# VACTERL/VATER association

Organism: Homo sapiens
Source: Orphanet rare diseases and associated genes

A rare multiple congenital anomalies characterized by the presence of at least three of the following malformations: vertebral defects, anal atresia, cardiac defects, tracheo-esophageal fistula, renal anomalies, and limb abnormalities.

Associated genes (1):
- HOXD13 (homeobox D13): candidate gene tested, (not yet assessed) PMID:19006232

Identifier: ORPHA:887
Parent terms: is a Syndromic esophageal malformation; is a Syndromic anorectal malformation; is a Multiple congenital anomalies/dysmorphic syndrome without intellectual disability; is a Syndromic renal or urinary tract malformation
